# BHLHE40-AS1

Organism: Homo sapiens
Source: miEAA, NPInter precursor

microRNAs (2):
- hsa-mir-137
- hsa-mir-196a-2
